GPR62 (Homo sapiens): relations recorded in MSigDB transcription factor motif sets

GPR62 has its expression controlled by MYOD1; REPIN1; TCF12.